GO term: adrenal chromaffin cell differentiation
Species: Bos taurus
Database: Gene Ontology annotations
Description: The process in which a relatively unspecialized cell acquires specialized structural and/or functional features of an adrenal chromaffin cell. An adrenal chromaffin cell is a neuroendocrine cell that stores epinephrine secretory vesicles.
Identifier: GO:0061104
Parent terms: is a glandular epithelial cell differentiation; is a neuroendocrine cell differentiation; part of adrenal gland development
Aspect: biological process
Evidence codes: ISS sequence or structural similarity

Genes annotated directly (1):
- INSM1 (INSM transcriptional repressor 1): involved in, ISS
